Organism: Mus musculus
Source: TFLink, small- and large-scale evidence

Targets (8):
H2-Ea, H2-Oa, H2-Eb1, H2-DMa, H2-Ob, H2-DMb1, H2-Ab1, H2-Aa

Transcription factor: Rfx5 (regulatory factor X, 5 (influences HLA class II expression))
